GO term: negative regulation of nucleotide-binding oligomerization domain containing 2 signaling pathway
Species: Homo sapiens
Database: Gene Ontology annotations
Description: Any process that stops, prevents, or reduces the frequency, rate, or extent of the nucleotide-binding oligomerization domain containing 2 (NOD2) pathway.
Identifier: GO:0070433
Synonyms: negative regulation of NOD2 signaling pathway; negative regulation of nucleotide-binding oligomerization domain containing 2 signalling pathway
Parent terms: is a negative regulation of nucleotide-binding domain, leucine rich repeat containing receptor signaling pathway; is a regulation of nucleotide-binding oligomerization domain containing 2 signaling pathway
Regulates: negatively regulates nucleotide-binding oligomerization domain containing 2 signaling pathway
Aspect: biological process
Evidence codes: IBA biological aspect of ancestor; IDA direct assay; IEA electronic annotation; IMP mutant phenotype

Genes annotated directly (4):
- ERBIN (erbb2 interacting protein): involved in, IMP (happens during response to muramyl dipeptide) PMID:16203728; IMP (occurs in colon epithelial cell; happens during response to muramyl dipeptide) PMID:16203728; IBA; IEA
- PTPN22 (protein tyrosine phosphatase non-receptor type 22): involved in, IMP (occurs in monocyte; happens during cellular response to muramyl dipeptide) PMID:23991106
- TNFAIP3 (TNF alpha induced protein 3): involved in, IEA
- ZNRF4 (zinc and ring finger 4): involved in, IDA PMID:28656966
